syndromic microphthalmia 12
Homo sapiens, Alliance of Genome Resources disease annotations

A syndromic microphthalmia characterized by bilateral microphthalmia, pulmonary hypoplasia, and diaphragmatic hernia that has material basis in compound heterozygous or heterozygous mutation in the RARB gene on chromosome 3p24.2.

Identifier: DOID:0111800
Synonyms: MCOPS12; microphthalmia with or without pulmonary hypoplasia, diaphragmatic hernia, and/or cardiac defects
Parent terms: is a autosomal genetic disease; is a syndromic microphthalmia
Evidence codes: IAGP association of genotype and phenotype

Associated genes (1):
- RARB (retinoic acid receptor beta): implicated, IAGP
